# ZNF763 (zinc finger protein 763)

Organism: Homo sapiens
Source: ChEA3 tissue library, prostate
Content: genes co-expressed with the factor in samples of this tissue

Co-expressed genes (300):
AKR1B10P2, RP11-403I13.10, RP5-1065J22.2, RP11-347J14.4, AC009977.1, RPS3AP12, HSPE1P25, CD1B, RP4-717I23.2, RP11-430G17.1, TSPAN2, RP11-272L13.2, COX6CP13, RP11-334A14.2, MRPL53P1, MT2P1, RP4-604A21.1, RAD1P2, RP11-190A12.7, MAP2K4P1, PRAMEF1, RPL7AP15, RP4-620F22.3, CTSS, DPPA2,
ETV3L, CD1A, RPS13P2, RP11-666A1.7, OR10J2P, RP5-908D6.1, CHIAP1, MPTX1, RP5-1118D24.2, HMGN1P5, RP11-404O13.4, S100A7A, RP11-558F24.2, RP5-1053E7.3, NRBF2P3, RP5-892F13.2, CYCSP51, RP1-228H13.2, RPL26P9, RP11-363H12.1, TTC24, RP11-451O13.1, RP11-272L13.4, BLACE, YTHDF2P1,
RXFP4, CSF3R, FCRL1, MNDA, CTD-2547L16.3, RP11-413E1.2, FCRL3, PTAFR, RP11-540D14.8, AGO4, FCGR1CP, GDPD2, VSIG8, TUBBP10, FABP2, RP11-603J24.7, CD1C, MINDY1, CDC42SE1, FGR, RPL39P6, TNFRSF1B, RP5-849H19.2, S100A9, CD1D,
RP11-569G9.7, NTRK1, VHLL, FCGR1A, SPACA7, RP3-477M7.5, S100A5, MTX1LP, CLCA3P, GAPDHP32, PSMD8P1, HORMAD1, DNAJB7, CD53, RP4-728D4.3, TIPE2, AIM2, RP11-216N14.5, TNFSF11, RP11-82K18.2, CH17-385C13.2, CTC-539A10.7, KCNT1, DPYD, MIOX,
PFN1P8, CTBP2P8, FCER1A, UTS2, SMAP2, INKA2, SLC2A14, TMEM221, FTH1P22, FCRL2, DBIL5P2, KRT17P7, SEC63P1, RP11-216N14.7, FCRL6, HSD3BP4, LLNLF-173C4.1, SDHDP6, THEMIS2, LRRC71, RP11-430H12.2, RP11-274B21.12, AQP10, SH2D2A, RIT1,
KRT17P5, APOC1P1, PADI4, ABC13-48559800H2.1, PGA3, CFAP45, GNAT2, VRTN, RP11-182I10.2, SKOR2, THEM5, TCL1A, KRT8P45, CYCSP52, NPM1P39, RP11-759F5.1, FNDC7, CELF3, CDNF, RP4-593M8.1, AC243756.1, UBE2L5, RP4-789D17.4, RP11-101O6.2, RP11-462B18.1,
AL138479.3, ANXA9, SCN1A, SIGLEC16, XXBAC-BPG111L9.8, C2orf80, NOTO, ST8SIA6, ZNF177, RP11-454P7.3, GBP5, RP11-492D6.3, MROH7-TTC4, PADI6, RP11-475E11.2, CYP7A1, RP11-231P20.5, ARHGEF11, RP1-21O18.3, PRDM9, FOXI3, GARIN2, PADI2, CIMAP2, S100A8,
UBE2D3P3, RPL5P4, RP11-182I10.1, ANKRD55, RP11-606M12.1, AC241377.1, ZDHHC18, TSEN15P2, POU5F1P4, PLEKHO1, PINLYP, PRR27, RP11-680E19.1, ELMOD1, CD52, RPEP3, CNGB3, AL365202.1, TMPRSS11BNL, C2CD4D, TMCO2, RP11-235D19.2, MYBPC3, PYHIN1, HMGN2P17,
RP11-167N24.3, PBXIP1, CFAP52, HTR3B, IMPG2, KIF19, UBQLN4P1, NADK, SNX27, LLNLF-173C4.2, SLAMF8, AL365181.1, LENEP, TERB2, NR0B2, RP3-476K8.4, RP11-175P13.3, SNX18P26, RP1-125I3.4, BCAS2P2, LAPTM5, ODCP, SAXO2, AC242988.1, DAOA,
GAD2, SYCP1, SNHG28, RP3-465N24.5, NBPF26, RP11-335G20.7, OR7A5, C8B, WNT9B, RP11-108M9.5, PRDM14, UGT2B4, NBPF10, RP11-4K3__A.3, BHMT, CD2, FAM231D, RPL12P14, ACE, FCGR1BP, KRT18P59, PIK3CD, TLCD3B, TMA16P2, CA14,
RP5-1198O20.5, C1orf162, CXXC1P1, YY1AP1, OAZ3, CRX, RP11-1348G14.1, ZNF208, XCR1, ATP1B4, CAGE1, SLC2A3P2, GRID1, NAP1L4P1, FAM180A, H2BC20P, ARNT, DNAH10OS, CHRNB2, OVOS2P, SLC27A3, CH17-472G23.1, OTUD6A, SNTN, GAPDHP33,
JAK1, CD5L, IGHVII-28-2, TMPRSS12, MTF1, CD160, TPRXL, CTD-2021A8.3, PTPN22, LYSMD1, TCF24, RP11-460I13.6, HSPD1P6, CYP21A1P, RPS15AP6, SMIM35, XKR8, AL360294.1, SLC13A4, MSS51, DCST1, TNFRSF8, KCNA2, S100A3, DNAH12
